Transcription factor: BHLHA15 (basic helix-loop-helix family member a15)
Species: Homo sapiens
Database: ChEA3 tissue library, skin
Content: genes co-expressed with the factor in samples of this tissue

Co-expressed genes (300):
XBP1, SYT7, UPP1, FOXA2, HYOU1, SEL1L3, PCDHAC2, HSPA5, TMEM61, VEGFA, LAMB3, TRIB3, SPINT2, NKX2-8, AREG, ITGA3, IGHV1-46, IGHV3-7, IGHV3-30, GTPBP2, IGHV3-20, IGHV3-23, IGKV1D-39, FLNB, IGHV3-48,
IGHV3-21, IGHV3-11, IGKV1-33, IGHV4-34, IGLV2-23, ERICH2, CTD-2649C14.1, DDIT4, IGHV4-59, BAIAP2L1, IGHV1-3, NFE2L1, UNC5B, CH17-262H11.1, SLC3A2, IGKV1-5, IGHV3-49, NDRG1, IGHV3-43, IGHG1, MKNK2, KCNQ1, PROSER2, IGHV3-62, BCR,
IGLV3-16, VAV2, IGHG3, CD79A, IGLV3-1, IGHV4-39, ODC1, IGKV3-20, SERP1, IGKV3-15, EPHA2, AGR2, PDIA3, IGHV3OR15-7, IGLV3-27, PITPNM3, HBEGF, DOK7, IGHV3-74, LRRC8A, IER3, SPINT1, STXBP2, AARS1, MTNR1A,
SLC7A5, MISP, AGRN, PTPRF, IGKV1-27, IGHV1-12, CELSR1, IGHV5-51, ARHGEF16, ERRFI1, DOCK6, RTN4R, IGLV1-47, CH17-224D4.1, FLII, MID1IP1, IGKV3-11, IGHV3-71, IGLC3, IGKV1-9, IGHV3-15, IGHV4-55, C22orf23, RPS6KA1, PDIA4,
IGKV4-1, CMTM4, DTNB, IGHV3-66, IGHJ5, FUT3, LONP1, CLDN7, CDCP1, IGHV3-6, CRYBB3, RP11-294C11.2, CARD11, LAMA5, EPHB4, NHSL3, IGKV2-24, TBL1Y, SLC9A1, TCEA1, TNFRSF10B, IGHV3-19, RP11-812E19.9, LSR, GFPT1,
IGKC, XXBAC-BPG170G13.31, ITGB4, IGHJ3, IGHV3-63, IGHV3-13, MICAL2, IGHV3-72, IGHV3-47, ITPR3, TXNDC11, DUSP5, IGHV1OR15-4, RP11-361C13.1, IGKV2-30, IGKV1-12, IGHV3-64, XPOT, IGHV3-33, SREBF2, KHNYN, IGHJ4, SERINC2, IGKV3D-20, HSPA9,
IGHV3OR16-9, ETNK2, TAS2R6P, IGLV3-10, RP11-392E22.5, IGHV1-69-2, ANXA3, IGHV2-5, CDH3, IGLC2, MICALL1, PCK2, RP5-1187M17.10, AXIN1, COL7A1, DERL3, ARFGEF3, CSNK2A1, COL4A6, MAP1LC3B, ARHGEF18, IGHV3OR16-8, IGHJ3P, JOSD1, IGLV3-21,
IGHV3-38, LAMC2, SH3TC1, ZNF598, NECTIN1, EPCAM, ST6GAL1, IGLV10-54, IGLV7-46, AC136616.2, IGHV3OR16-13, MMP15, CHST1, LRRC59, IGKV1D-8, IGLV3-25, OPLAH, LEMD2, IGKV1D-16, EVPLL, DSG2, FBXO2, DVL1, ADAM15, CDH1,
IGHV1-67, TRIM25, ATRN, ARVCF, RBM38, AC141272.1, IGLV6-57, SESN2, IGLV4-69, IGLV1-44, CORO2A, SLC38A1, SMURF1, MARK1, TSLP, IGKV2OR2-1, CEP170B, AC005077.14, HCG4B, HK1, CBLC, AC007908.1, SEMA4B, PRKCZ, PLEKHG3,
IGLV3-32, CLSTN1, GALNT3, XPR1, SCRIB, ASNS, AC013268.3, MARS1, IL33R, CNNM4, CYP2S1, SPIRE1, IGLV5-45, GMEB2, AKAP17A, RNF145, ESRP1, IGKV2OR2-7, IGKV2OR2-7D, C4A, CBX4, EFNB1, NHERF1, ADAM8, MDFI,
ATP13A2, TTLL12, IGHV1-18, IGHV1OR15-2, AL034550.1, SACK1H, ARHGEF5, SPATA31F1, USP43, TMEM102, PTP4A3, N4BP3, LHX5, IGHV3OR16-10, IGHV3-36, PDIA6, DAZAP1, LRP5, IGLV8-61, OVOL2, NAPRT, SLC1A5, TMEM63B, SND1, PKP2,
SPDEF, SEMA3F, LURAP1L, EGFR, F11R, APP, GPCPD1, PANX2, CTD-2007N20.1, KRTCAP3, IGLV3-9, SOCS7, OR7E22P, AC233755.2, TRABD, CH17-224D4.2, SLC75A1, AC233755.1, ARHGEF34P, SERPINF2, VASP, AC104650.1, IGLV2-14, AC093162.5, PCDH1
